Relations of Homo sapiens DNAI1 in curated interaction databases, through Pathway Commons

DNAI1 interacts with ESPN (BioGRID) [PMID 33961781]; HIF1A (BioGRID) [PMID 22367210]; HSPA8 (BioGRID) [PMID 33961781]; MAX (BIND) [PMID 12808131]; MYC (BIND) [PMID 12808131]; PAFAH1B1 (HPRD) [PMID 11889140]; SQSTM1 (BioGRID) [PMID 25015291]; ZNF318 (BioGRID) [PMID 33961781].